CYP24A1 (Homo sapiens): relations recorded in MSigDB transcription factor motif sets

CYP24A1 has its expression controlled by ATF4; CEBPB; JUN; PCBP1; SP1; VDR [PMID 15489543, 18180267, 19106115, 20153625, 21115105, 21311750 and 1 more].